# rough endoplasmic reticulum membrane

Organism: Drosophila melanogaster
Source: FlyBase phenotype annotations (phenotypic class, or the anatomical structure affected)

Genes whose perturbation gives this phenotype (1):
- Arl1 (ADP ribosylation factor-like 1): Arl1<1> (somatic clone) PMID:21693198
